GO term: homotypic cell-cell adhesion
Species: Danio rerio
Database: Gene Ontology annotations
Description: The attachment of a cell to a second cell of the identical type via adhesion molecules.
Identifier: GO:0034109
Parent terms: is a cell-cell adhesion
Child terms with annotated genes: cardioblast cell midline fusion (1); erythrocyte aggregation (1); platelet aggregation (6)
Aspect: biological process
Evidence codes: IBA biological aspect of ancestor

Genes annotated directly (1):
- cxadr (CXADR cell adhesion molecule): involved in, IBA

Further genes annotated to more specific terms (8):
- dcbld2 (discoidin, CUB and LCCL domain containing 2)
- esama (endothelial cell adhesion molecule a)
- fermt3a (FERM domain containing kindlin 3a)
- fermt3b (FERM domain containing kindlin 3b)
- fga (fibrinogen alpha chain)
- pdgfra (platelet-derived growth factor receptor, alpha polypeptide)
- sel1l (SEL1L adaptor subunit of SYVN1 ubiquitin ligase)
- smarca5 (SNF2 related chromatin remodeling ATPase 5)
